Organism: Homo sapiens
Source: DSigDB
Evidence: text mining of abstracts

Genes named with it (66):
- ABCA1 (ATP binding cassette subfamily A member 1): PMID 23257432, 20388488, 23418541, 24949716, 20664001, 23121564
- ABCG2 (ATP binding cassette subfamily G member 2 (JR blood group)): PMID 22285911, 21311724, 20716770, 20689339, 22931635
- ALB (albumin): PMID 22834728, 23597455, 21239698, 23669368, 24754180
- APOBEC3B (apolipoprotein B mRNA editing enzyme catalytic subunit 3B): PMID 20921267, 22242831, 24914829, 21521023, 24940698, 23479503
- ASRGL1 (asparaginase and isoaspartyl peptidase 1): PMID 20067563, 24164537, 24492044, 22205153, 23189085, 20730882
- ATN1 (atrophin 1): PMID 23866283, 23771655, 24337870, 20233051, 21719597, 24754180
- ATP8A2 (ATPase phospholipid transporting 8A2): PMID 24437536, 21311724, 24474669, 24423983, 20142840, 22802136
- AURKB (aurora kinase B): PMID 24728467, 21120161, 22983588, 21288478, 23897964, 20923968
- BCL2 (BCL2 apoptosis regulator): PMID 21867639, 23320492, 23450319, 21628859, 24737427, 19726085
- BCL2L1 (BCL2 like 1): PMID 23320492, 23874683, 23874683, 23676502, 22185283, 24858818
- BCR (BCR activator of RhoGEF and GTPase): PMID 20339212, 22036054, 22790637, 24385831, 21198861, 22057509
- BRCA1 (BRCA1 DNA repair associated): PMID 24455115, 24672057, 24244429, 21330323, 24878083
- CASP3 (caspase 3): PMID 22212197, 22739154, 22133641, 24737427, 21642893, 21513214
- CCND1 (cyclin D1): PMID 22362285, 22231280, 20134141, 24684350, 24858818
- CD34 (CD34 molecule): PMID 21136583, 25052597, 23450319, 23412094, 23249862, 20853604
- CD55 (CD55 molecule (Cromer blood group)): PMID 22820971, 20196624, 24375467, 21921331, 24876821, 23850653
- CDCA7L (cell division cycle associated 7 like): PMID 23570983, 22627319, 22627319, 24024897, 24024897
- CDT1 (chromatin licensing and DNA replication factor 1): PMID 19821823, 23252945, 20522709, 22829167, 21576088, 21576088
- CEBPZ (CCAAT enhancer binding protein zeta): PMID 22407424, 21251683, 20201949, 24853782, 22687457, 21755276
- CHEK1 (checkpoint kinase 1): PMID 22869869, 23092873, 23092873, 24359526, 22267604, 20849828
- CPEB1 (cytoplasmic polyadenylation element binding protein 1): PMID 19965647, 22180162, 23439752, 22753902, 23526416
- CR1 (complement C3b/C4b receptor 1 (Knops blood group)): PMID 23749683, 24338939, 24184335, 22938053, 21415269, 20196624
- CSF2 (colony stimulating factor 2): PMID 21498976, 23806815, 23721553, 23198191, 21992675, 22988532
- CSF3 (colony stimulating factor 3): PMID 21136583, 22422824, 21848522, 21848522, 22015963, 22375409
- CYREN (cell cycle regulator of NHEJ): PMID 22484635, 23904430, 22736147, 23462382, 22228634, 20645702
- DCK (deoxycytidine kinase): PMID 22132977, 22884143, 22964418, 23320492, 19959816, 22201761
- DDR2 (discoidin domain receptor tyrosine kinase 2): PMID 21970612, 22356850, 22864397, 21816375, 24878083, 21262832
- EFS (embryonal Fyn-associated substrate): PMID 21690555, 23593285, 21828125, 23307570, 21058286, 21921331
- FLT1 (fms related receptor tyrosine kinase 1): PMID 20652967, 23503608, 22280537, 23121564, 23937881
- GLI2 (GLI family zinc finger 2): PMID 23866283, 23450319, 23049558, 21290089, 22267604, 24753816
- HBB (hemoglobin subunit beta): PMID 22292646, 22580751, 24878083, 22448704, 22545328
- IFNA17 (interferon alpha 17): PMID 24648585, 21143150, 21436004, 21436004, 22397295, 23730014
- IGHMBP2 (immunoglobulin mu DNA binding protein 2): PMID 20237876, 22134612, 23874683, 22513796, 22110660
- IL2 (interleukin 2): PMID 20048183, 24297940, 23879717, 23975227, 24005158, 24005158
- IL3 (interleukin 3): PMID 21781494, 20427086, 23669368, 21128225, 21701157, 23121564
- IL6 (interleukin 6): PMID 22523565, 24567720, 24567720, 20574918, 24754180, 22420547
- KALRN (kalirin RhoGEF kinase): PMID 24359526, 24244429, 22739266, 22739266, 21330323
- KIT (KIT proto-oncogene, receptor tyrosine kinase): PMID 24319183, 23053179, 23077109, 23321257, 24596674, 23467883
- LDHA (lactate dehydrogenase A): PMID 22718839, 23721553, 23991555, 21131036, 22388671, 23597455
- MCL1 (MCL1 apoptosis regulator, BCL2 family member): PMID 22829255, 21212792, 21821698, 23102022, 23441221, 23056582
- MPO (myeloperoxidase): PMID 23795280, 23443451, 21271777, 23937881, 22545328, 22389885
- MTOR (mechanistic target of rapamycin kinase): PMID 23509154, 22287733, 22926531, 21851218, 23020649, 20664001
- MTX1 (metaxin 1): PMID 21898094, 23959450, 23242601, 21971143, 24162244, 20383213
- MYC (MYC proto-oncogene, bHLH transcription factor): PMID 20416159, 23233612, 24677544, 24375249, 23488604, 23676502
- NPM1 (nucleophosmin 1): PMID 21120161, 21120161, 22983588, 21220605, 21828125, 24375467
- NSG1 (neuronal vesicle trafficking associated 1): PMID 22231280, 24909273, 20423286, 20233051, 21719597, 21168391
- PARP2 (poly(ADP-ribose) polymerase 2): PMID 20614162, 20950443, 24413389, 24856239, 21971583
- PAX3 (paired box 3): PMID 22488249, 20233051, 21701495, 22931635, 24184161
- PGAP1 (post-GPI attachment to proteins inositol deacylase 1): PMID 23450319, 23249862, 23071472, 20230219, 23413591
- PGP (phosphoglycolate phosphatase): PMID 21212792, 21970612, 24121478, 19862526, 22905229
- PHETA1 (PH domain containing endocytic trafficking adaptor 1): PMID 21346023, 20541403, 20567819, 24253322, 21755282, 24097953
- PML (PML nuclear body scaffold): PMID 22362285, 22084648, 21120212, 20849828, 23664605, 24929753
- RARA (retinoic acid receptor alpha): PMID 22084648, 21120212, 20670478, 23830798, 23830798, 24769646
- RHO (rhodopsin): PMID 19818205, 22876115, 22427581, 24949716, 21258187
- SLC29A1 (solute carrier family 29 member 1 (Augustine blood group)): PMID 22964418, 22201761, 22702906, 20082300, 22629369, 22629369
- SRSF1 (serine and arginine rich splicing factor 1): PMID 24036285, 22839530, 22839530, 22839530, 22839530
- STXBP1 (syntaxin binding protein 1): PMID 22801961, 23806815, 23686116, 20858843, 22036054, 22180162
- TACR2 (tachykinin receptor 2): PMID 22308295, 23817178, 23266733, 21889797, 22629369, 23676502
- TAF8 (TATA-box binding protein associated factor 8): PMID 23451564, 21082931, 20149836, 22957815, 21131780
- TP53 (tumor protein p53): PMID 22212197, 21288478, 24675086, 24675086, 24675086, 21717444
- TPM3 (tropomyosin 3): PMID 19912986, 20339212, 22871019, 21175313, 21198861, 19862526
- TRAF3 (TNF receptor associated factor 3): PMID 21290089, 22036054, 22790637, 22180162, 23795280, 23439752
- TRAPPC9 (trafficking protein particle complex subunit 9): PMID 22414310, 20233612, 20015890, 21572647, 23373724, 20958082
- TSC1 (TSC complex subunit 1): PMID 21690555, 23055192, 21880628, 21152064, 22399596, 22185283
- USO1 (USO1 vesicle transport factor): PMID 24386436, 23292239, 21358688, 21781494, 20972471
- YWHAG (tyrosine 3-monooxygenase/tryptophan 5-monooxygenase activation protein gamma): PMID 21740082, 21845438, 24054720, 22753902, 22079789

Compound: cytarabine
